Set: designing
Species: Homo sapiens
Database: Harmonizome dataset GeneRIF Biological Term Annotations
Set type: biological term
Association: gene-biological term associations from literature-supported statements describing functions of genes
Measurement: association by literature curation

Genes (37):
ABCB1, ADRA2B, APP, BTC, CDK2, CYP2C19, EGFR, EIF4EBP1, ERCC1, F13A1, F2, G6PC2, HLA-A, IGFBP3, IGFBP5, KIF2C, KRAS, MAP3K11, MAPK14, MAPK8, MIR2909, MMP2, NLRP3, NOTCH1, NOTCH3,
PDCD4, PLK1, PTK2, RB1, RBM15, SNCA, STAT1, STAT3, TBX5, TLR4, TNF, XPA
